Organism: Bos taurus
Source: Gene Ontology annotations
Aspect: biological process
Evidence codes: IEA electronic annotation

Genes annotated directly (1):
- SORL1 (sortilin related receptor 1): involved in, IEA

GO term: negative regulation of neurofibrillary tangle assembly
Any process that stops, prevents or reduces the frequency, rate or extent of neurofibrillary tangle assembly.
Identifier: GO:1902997
Synonyms: down regulation of neurofibrillary tangle assembly; down regulation of neurofibrillary tangle formation; down-regulation of neurofibrillary tangle assembly; down-regulation of neurofibrillary tangle formation; downregulation of neurofibrillary tangle assembly; downregulation of neurofibrillary tangle formation
Parent terms: is a negative regulation of inclusion body assembly; is a regulation of neurofibrillary tangle assembly
Regulates: negatively regulates neurofibrillary tangle assembly
